PAN2
Homo sapiens, miEAA, NPInter mature

microRNAs (24):
hsa-miR-1224-3p hsa-miR-1271-3p hsa-miR-135b-5p hsa-miR-138-2-3p hsa-miR-145-3p hsa-miR-182-3p hsa-miR-185-3p hsa-miR-214-5p hsa-miR-217-5p hsa-miR-22-3p hsa-miR-324-3p hsa-miR-328-3p hsa-miR-330-3p hsa-miR-338-3p hsa-miR-363-5p hsa-miR-370-3p hsa-miR-375-3p hsa-miR-4306 hsa-miR-4644 hsa-miR-5195-3p hsa-miR-6835-3p hsa-miR-874-3p hsa-miR-877-3p hsa-miR-96-5p
